MP_DECREASED_ERYTHROCYTE_CELL_NUMBER
Mus musculus, MSigDB 2026.2.Mm, Mammalian Phenotype Ontology

reduced number of the cells that transport oxygen, red blood cells, per unit

Exact source: MP:0002875

Members (349):
Id1, Fibp, Rhbdl2, Atpaf1, Sgpl1, Arhgap21, Dbnl, Shank2, Peds1, Msn, Fech, Pik3c2a, Sting1, Col4a5, Prf1, Mettl16, Gna11, Aldh3a2, Bmp7, Runx1, Gata1, Hint1, Lsm14a, Slc6a6, Col4a1,
Morc3, Rasa3, Atosb, Ppia, Topors, Osm, Dmgdh, Kctd1, Ptchd1, Gfi1b, Tspo2, Slc28a1, Apex2, Pgm3, Cdyl2, Duoxa2, Mpv17, BC049715, Gmds, Tmprss6, Rnf168, Dnajc11, Kmt2d, Dusp16, Il2,
Gnl1, Prkaa1, Yipf5, Hprt1, Lig1, Ptpn18, C9orf72, Pus1, Rps19, Lca5l, Rassf2, Polg, Rreb1, Fam53b, Rft1, Mfsd2b, Tmcc2, Heph, Foxo1, Med10, Exoc6, Hddc2, Mmaa, Dnttip1, Pstpip2,
Atp8a1, Rps12, Eipr1, Gnao1, Myo1e, Bub1b, Sptb, Mideas, Tnks, Ndufs3, Rnf24, Zc3h11a, Tiparp, Mtus1, Ptpn2, Spi1, Slc20a1, Trp53, Pdik1l, Ago2, Slc29a1, Rab2a, Skida1, Il2ra, Mrps18c,
Picalm, Prkag1, Mir146, Tet2, Tmod2, Xpo7, Lmo2, Eps8l2, Rpa1, Dhfr, Ercc5, Myo1c, Dph6, E2f4, Elk4, Mcm3, Ggct, Ankrd9, Mir144, Mki67, Kit, Csnk1g3, Mocos, Golga5, Senp1,
Hk1, Cd59b, Slc38a10, Emg1, Trip13, Agtr1a, Tfr2, Jarid2, Gsdma3, Hgf, Cdk5rap2, Piezo1, Nfkb1, Tpi1, Bscl2, Bmp4, Ndufv1, B4galt1, Cdk12, Irf8, Rhpn1, Kmt2a, Irgm1, Kcnn4, Eml1,
Dpy19l3, Ube2i, Gt(ROSA)26Sor, Hcfc1, Vkorc1l1, Lgmn, Ank1, Ogdh, Prkg1, Edc4, Klf3, Anapc7, Kmt2e, Syn3, Nae1, Mysm1, Chrna5, Thap11, Ttc7, Epb42, Emcn, Plaur, Klhl18, Twsg1, Phf8,
Rb1, 4931422A03Rik, Ddah1, Lrrcc1, Slc19a2, Kctd9, Spta1, Irag1, Lyn, Magix, Ciapin1, Gpi1, Itgb3, Fbxo7, Ctsa, Acp2, Chd2, Pklr, Slc7a1, Nlrp3, Mir451a, Ireb2, Gulo, Jak2, Prom2,
Bnip3l, Ikzf1, Naaa, Slc4a1, Zfp950, Irf2bp2, Snrnp40, Atp11c, Dlgap4, G6pdx, Gse1, Sod1, Sin3b, Cpeb4, Ccbe1, Nherf2, Plcd1, Pank3, Dhx40, Foxo3, Zfp574, Tpo, Prmt7, Tmem248, Tmod3,
Spink2, Nfx1, Atn1, Inhbb, Hmox1, Ercc2, Atp8b1, Cldn12, Ube2j2, Foxp3, Gigyf2, Hyal2, Usp1, Zfp36l2, Ciao2a, Pgam5, Ifng, Rpl27a, Epor, Cuedc1, Tusc2, Enam, Mpl, Slc29a3, Etv6,
Fabp7, Ric1, Trf, Tmem97, C3, Ccnt1, Wdr59, Il10, Ppp1r15b, Trappc2l, Fancd2, Mttp, Mta3, Nsun5, Snx27, Npepps, Trank1, Cfhr1, Ing5, Tgm2, Bnip2, Ldha, Cibar1, Gpr22, Dnase2a,
Slc11a2, Prkab1, Ep400, Stx11, Lama4, Tspan33, Sik3, Cdk6, Rab27a, Kmt2b, Fdx2, Comt, Esyt3, Dcaf11, Cog6, Prpf40a, Crabp2, Mdm2, Mettl5, Pfdn1, Kitl, Actr8, Osmr, Gng12, Msi2,
Pbx1, Arid3a, Wdfy4, Myb, Smc5, Arid4a, Il1a, Tnip1, Zfp28, Synpo2, Fhip1a, Ranbp10, Fgfrl1, Nxpe5, Ncor1, Klf13, Itga2b, Prkdc, Kcne2, Nfe2l2, Ovol1, Gba1, Ezh1, Commd9, Deup1,
Klf1, Fbxo11, Rapgef2, Hoxb4, Dhx38, Nmnat3, Sipa1, Hsd17b1, Pgc, Pcdhb22, Smoc1, Dynlt4, Tnrc6a, Pkd1, Fermt3, Sf3b1, Ddrgk1, Samd1, Gimap8, Cblif, Knstrn, Rln3, Kcnb2, Col4a2
